ERF (ETS2 repressor factor) (part 2 of 3)
Homo sapiens, GTRD 20.06

Method: at least one ChIP-seq meta-cluster of the factor in the promoter, -1000 to +100 bp from the transcription start site

Bound genes, continued:
ENSG00000257355, ENSG00000257767, ENSG00000257830, ENSG00000257839, ENSG00000257878, ENSG00000258011, ENSG00000258017, ENSG00000258101, ENSG00000258256, ENSG00000258311, ENSG00000258325, ENSG00000258504, ENSG00000258595, ENSG00000258620, ENSG00000258650, ENSG00000258658, ENSG00000258665, ENSG00000258674, ENSG00000258704, ENSG00000258924, ENSG00000258957, ENSG00000259054, ENSG00000259060, ENSG00000259066, ENSG00000259080,
ENSG00000259164, ENSG00000259217, ENSG00000259235, ENSG00000259251, ENSG00000259349, ENSG00000259354, ENSG00000259424, ENSG00000259441, ENSG00000259467, ENSG00000259522, ENSG00000259577, ENSG00000259579, ENSG00000259609, ENSG00000259641, ENSG00000259685, ENSG00000259687, ENSG00000259827, ENSG00000259867, ENSG00000259943, ENSG00000259984, ENSG00000260018, ENSG00000260057, ENSG00000260170, ENSG00000260209, ENSG00000260213,
ENSG00000260219, ENSG00000260233, ENSG00000260281, ENSG00000260285, ENSG00000260352, ENSG00000260404, ENSG00000260420, ENSG00000260430, ENSG00000260537, ENSG00000260608, ENSG00000260657, ENSG00000260702, ENSG00000260729, ENSG00000260735, ENSG00000260778, ENSG00000260851, ENSG00000260914, ENSG00000260927, ENSG00000261029, ENSG00000261054, ENSG00000261067, ENSG00000261071, ENSG00000261130, ENSG00000261348, ENSG00000261427,
ENSG00000261439, ENSG00000261514, ENSG00000261575, ENSG00000261886, ENSG00000262099, ENSG00000262633, ENSG00000262691, ENSG00000262728, ENSG00000262801, ENSG00000262879, ENSG00000263020, ENSG00000263237, ENSG00000263293, ENSG00000263307, ENSG00000263370, ENSG00000263627, ENSG00000263809, ENSG00000263884, ENSG00000263934, ENSG00000264148, ENSG00000264289, ENSG00000264300, ENSG00000264488, ENSG00000264538, ENSG00000264630,
ENSG00000264668, ENSG00000265008, ENSG00000265342, ENSG00000265758, ENSG00000266865, ENSG00000266904, ENSG00000266913, ENSG00000267001, ENSG00000267036, ENSG00000267084, ENSG00000267110, ENSG00000267140, ENSG00000267228, ENSG00000267261, ENSG00000267280, ENSG00000267321, ENSG00000267396, ENSG00000267416, ENSG00000267475, ENSG00000267699, ENSG00000267737, ENSG00000267750, ENSG00000267986, ENSG00000268061, ENSG00000268107,
ENSG00000268133, ENSG00000268186, ENSG00000268744, ENSG00000268750, ENSG00000268790, ENSG00000268858, ENSG00000268889, ENSG00000269054, ENSG00000269307, ENSG00000269476, ENSG00000269533, ENSG00000269546, ENSG00000269590, ENSG00000269859, ENSG00000269921, ENSG00000269961, ENSG00000270269, ENSG00000270299, ENSG00000270435, ENSG00000270673, ENSG00000270705, ENSG00000270997, ENSG00000271040, ENSG00000271119, ENSG00000271284,
ENSG00000271443, ENSG00000271495, ENSG00000271629, ENSG00000271741, ENSG00000271855, ENSG00000271918, ENSG00000272086, ENSG00000272104, ENSG00000272146, ENSG00000272162, ENSG00000272172, ENSG00000272259, ENSG00000272438, ENSG00000272459, ENSG00000272502, ENSG00000272508, ENSG00000272523, ENSG00000272556, ENSG00000272617, ENSG00000272645, ENSG00000272657, ENSG00000272662, ENSG00000272663, ENSG00000272710, ENSG00000272721,
ENSG00000272741, ENSG00000272752, ENSG00000272762, ENSG00000272822, ENSG00000272916, ENSG00000272931, ENSG00000273049, ENSG00000273154, ENSG00000273155, ENSG00000273171, ENSG00000273189, ENSG00000273269, ENSG00000273270, ENSG00000273341, ENSG00000273345, ENSG00000273432, ENSG00000273654, ENSG00000273674, ENSG00000273961, ENSG00000274086, ENSG00000274259, ENSG00000274322, ENSG00000274430, ENSG00000274605, ENSG00000274760,
ENSG00000275198, ENSG00000275294, ENSG00000275386, ENSG00000275395, ENSG00000275406, ENSG00000275468, ENSG00000275559, ENSG00000275646, ENSG00000275674, ENSG00000276087, ENSG00000276116, ENSG00000276141, ENSG00000276386, ENSG00000276685, ENSG00000276718, ENSG00000276784, ENSG00000276805, ENSG00000276991, ENSG00000277072, ENSG00000277112, ENSG00000277119, ENSG00000277511, ENSG00000277524, ENSG00000277599, ENSG00000277602,
ENSG00000278013, ENSG00000278050, ENSG00000278077, ENSG00000278144, ENSG00000278334, ENSG00000278952, ENSG00000279040, ENSG00000279123, ENSG00000279126, ENSG00000279139, ENSG00000279140, ENSG00000279212, ENSG00000279253, ENSG00000279306, ENSG00000279362, ENSG00000279369, ENSG00000279407, ENSG00000279444, ENSG00000279446, ENSG00000279452, ENSG00000279472, ENSG00000279491, ENSG00000279500, ENSG00000279546, ENSG00000279613,
ENSG00000279650, ENSG00000279663, ENSG00000279711, ENSG00000279742, ENSG00000279799, ENSG00000279840, ENSG00000279865, ENSG00000279885, ENSG00000279886, ENSG00000279901, ENSG00000279939, ENSG00000280022, ENSG00000280129, ENSG00000280161, ENSG00000280177, ENSG00000280265, ENSG00000280277, ENSG00000280303, ENSG00000280331, ENSG00000280367, ENSG00000280426, ENSG00000280440, ENSG00000280607, ENSG00000280649, ENSG00000280671,
ENSG00000280734, ENSG00000280893, ENSG00000280916, ENSG00000280959, ENSG00000281010, ENSG00000281126, ENSG00000281676, ENSG00000282206, ENSG00000282988, ENSG00000282996, ENSG00000283108, ENSG00000283196, ENSG00000283208, ENSG00000283234, ENSG00000283245, ENSG00000283332, ENSG00000283352, ENSG00000283515, ENSG00000283528, ENSG00000283563, ENSG00000283590, ENSG00000283619, ENSG00000283635, ENTPD1-AS1, ENTPD2,
ENTPD3-AS1, ENTPD6, ENTPD8, ENTR1, EOMES, EP300-AS1, EP400, EP400P1, EPB41, EPB41L4B, EPB41L5, EPC1, EPCIP-AS1, EPDR1, EPG5, EPHA1, EPHA8, EPHB1, EPHB4, EPHB6, EPHX1, EPHX2, EPM2AIP1, EPN1, EPN2,
EPN3, EPRS1, EPS8, EPS8L2, EPS8L3, ERAL1, ERBB2, ERBIN, ERCC1, ERCC2, ERCC3, ERCC5, ERCC6L2, ERCC6L2-AS1, ERGIC1, ERGIC3, ERI2, ERLEC1, ERLIN1, ERLIN2, ERMARD, ERMP1, ERO1A, ERO1B, ERP27,
ERP44, ERRFI1, ERVK3-1, ESAM, ESAM-AS1, ESCO1, ESCO2, ESD, ESPN, ESR1, ESR2, ESRP2, ESRRA, ESS2, ESYT1, ETAA1, ETF1, ETFA, ETFDH, ETHE1, ETNK1, ETNK1-DT, ETS1, ETV3, ETV6,
EVA1B, EVC, EVI5, EVPL, EWSR1, EXD1, EXD2, EXD3, EXO5, EXOC2, EXOC3, EXOC3L1, EXOC7, EXOG, EXOSC2, EXOSC3, EXOSC4, EXOSC5, EXOSC6, EXOSC8, EXT1, EXTL2, EXTL3, EYA3, EZH1,
F10, F12, F2, FAAH, FAAP20, FABP1, FABP5P3, FADS2, FAF1, FAF2, FAH, FAHD2A, FAM107B, FAM110A, FAM110B, FAM114A2, FAM117B, FAM120B, FAM131A, FAM133B, FAM135A, FAM135B, FAM13A, FAM149B1, FAM157A,
FAM162A, FAM169A, FAM174B, FAM185A, FAM187A, FAM193B, FAM219B, FAM21EP, FAM222A, FAM222A-AS1, FAM222B, FAM227B, FAM228B, FAM234A, FAM237A, FAM237B, FAM27C, FAM32A, FAM3B, FAM3C, FAM3D, FAM43A, FAM47E, FAM47E-STBD1, FAM50B,
FAM66C, FAM76A, FAM86B1, FAM86B2, FAM86B3P, FAM86C2P, FAM86HP, FAM86KP, FAM8A1, FAM91A1, FAN1, FANCA, FANCD2, FANCI, FANCL, FANK1, FAR2P3, FARP2, FARSA, FASTKD1, FASTKD5, FAT4, FBF1, FBLL1, FBLN1,
FBRS, FBXL12, FBXL15, FBXL17, FBXL18, FBXL20, FBXL4, FBXL5, FBXL8, FBXL9P, FBXO21, FBXO22, FBXO25, FBXO28, FBXO33, FBXO34, FBXO34-AS1, FBXO36, FBXO38, FBXO4, FBXO42, FBXO43, FBXO45, FBXO46, FBXO8,
FBXW2, FBXW5, FBXW7, FBXW8, FBXW9, FCF1, FCGRT, FCHO2, FCHSD2, FDFT1, FDPS, FDPSP6, FDXACB1, FDXR, FECH, FEM1B, FEN1, FER, FER1L4, FERMT2, FERRY3, FEV, FEZF1, FEZF1-AS1, FFAR2,
FFAR4, FGA, FGD4, FGF18, FGF9, FGFR1, FGFR2, FGFR4, FHAD1, FIBP, FICD, FIRRM, FIS1, FIZ1, FKBP14, FKBP1A, FKBP2, FKBP3, FKBP4, FKTN, FKTN-AS1, FLAD1, FLJ30679, FLJ33534, FLJ38576,
FLJ42393, FLNA, FLOT2, FLT3LG, FLT4, FLVCR2, FMC1, FMC1-LUC7L2, FMNL2, FMNL3, FMO5, FMR1, FMR1-AS1, FNDC3A, FNIP2, FNTA, FO704657.1, FOSL2, FOXA3, FOXD1, FOXD3-AS1, FOXJ3, FOXK1, FOXK2, FOXN2,
FOXN3, FOXP1, FOXRED1, FOXRED2, FPGT, FPGT-TNNI3K, FPR1, FRA10AC1, FRAT2, FRG1, FRG1-DT, FRG1BP, FRG1HP, FRRS1, FRS2, FRS3, FRY, FRZB, FSAF1, FSD1, FSIP1, FSIP2, FST, FTCD, FTH1,
FUBP1, FUBP3, FURIN, FUT5, FUT6, FUT8, FYN, FYRD1, FZD5, FZD9, FZR1, G2E3, G3BP2, G6PC1, G6PC3, G6PD, GAA, GABARAPL2, GABBR1, GABPA, GABPB2, GABRB3, GABRE, GAD1, GADD45A,
GADD45GIP1, GAK, GALC, GALE, GALK2, GALNS, GALNT1, GALNT10, GALNT12, GAPDH, GARIN5A, GARNL3, GARRE1, GARS1, GAS2L3, GAS5, GATA5, GATAD2A, GATB, GATC, GATM, GBA1, GBA2, GBX2, GBX2-AS1,
GCC1, GCFC2, GCLC, GCLM, GCN1, GCNT2, GDAP1, GDAP1L1, GDF1, GDF15, GDF5, GDF6, GDI1, GDI2, GDPD1, GDPD2, GEMIN2, GEMIN5, GEMIN6, GEMIN7, GEMIN8, GET1, GET4, GFAP, GFER,
GFI1, GFI1B, GFM1, GFM2, GFOD3P, GGA2, GGACT, GGCX, GGH, GGTLC1, GHDC, GHR, GHRHR, GHRL, GID8, GIHCG, GIN1, GINM1, GINS1, GINS3, GIPC1, GIPC2, GIT1, GIT2, GKAP1,
GLB1L, GLB1L3, GLDC, GLI1, GLI4, GLIDR, GLIPR1L1, GLIS2-AS1, GLMN, GLOD4, GLRA1, GLRA2, GLRX5, GLT8D1, GLUD1P2, GLUD1P3, GLUL, GLYATL1-AS1, GLYCTK, GLYR1, GMEB1, GMEB2, GMFB, GMNN, GNA11,
GNA12, GNAI2, GNAI3, GNAL, GNAS, GNAZ, GNB1, GNB2, GNB4, GNB5, GNE, GNG12-AS1, GNG4, GNL1, GNL2, GNL3, GNMT, GNPAT, GNPDA1, GNPTAB, GNPTG, GOLGA1, GOLGA3, GOLGA5, GOLGA7B,
GOLGA7B-DT, GOLGA8A, GOLM1, GOLPH3, GON4L, GON7, GOPC, GORASP2, GOSR1, GOSR2, GP2, GPAA1, GPALPP1, GPANK1, GPATCH2, GPATCH2L, GPATCH3, GPATCH4, GPBP1L1, GPCPD1, GPD2, GPHA2, GPHN, GPHRA, GPHRB,
GPLD1, GPN1, GPN2, GPN3, GPNMB, GPR107, GPR137, GPR141, GPR156, GPR157, GPR158, GPR19, GPR199P, GPR27, GPR35, GPR37L1, GPR6, GPRC5B, GPRC5C, GPS2, GPSM3, GPX1, GRAMD1B, GRAMD1C, GRAMD2A,
GRAMD2B, GRB14, GRB2, GREB1L, GREB1L-DT, GRHL1, GRHL2, GRHL2-DT, GRIA2, GRIK4, GRIN1, GRIN2A, GRINA, GRK4, GRK6, GRM1, GRM2, GRM7, GRN, GRPEL2, GSAP, GSE1, GSK3B, GSK3B-DT, GSTA4,
GSTCD, GSTK1, GSTM2, GSTM4, GSX1, GTF2A2, GTF2B, GTF2F2, GTF2H1, GTF2H3, GTF2I, GTF2IP12, GTF2IRD1P1, GTF3A, GTF3C2, GTF3C2-AS2, GTF3C3, GTF3C5, GTF3C6, GTPBP3, GTPBP4, GTPBP8, GTSE1, GTSE1-DT, GUCD1,
GUCY1A2, GUF1, GUSB, GUSBP1, GUSBP2, GYS1, H1-9P, H2AC11, H2AC12, H2AC25, H2AC7, H2BC11, H2BC18, H2BC26, H2BC5, H3-3B, H3C11, H3C9P, H3P41, H3P9, H4C16, H4C2, H4C3, H4C4, H4C8,
H6PD, HABP2, HAGH, HAGHL, HAL, HAR1B, HARS1, HARS2, HAS3, HAUS5, HAUS5-DT, HAUS6, HAUS8, HBP1, HBS1L, HBZP1, HCFC1, HCFC1R1, HCG20, HCG27, HCP5, HDAC11, HDAC11-AS1, HDAC2, HDAC3,
HDAC4, HDAC4-AS1, HDAC7, HDGF, HEATR1, HEATR6, HEBP1, HECTD1, HECTD2, HECW1, HEG1, HELB, HELQ, HEMK1, HEMK2, HENMT1, HERC2P2, HERC3, HERC5, HES6, HEXA, HEXA-AS1, HEXB, HEXD, HFM1,
HHATL, HIBCH, HIC1, HID1, HIF1AN, HIGD2B, HIKESHI, HINFP, HINT1, HINT3, HIP1, HIRA, HIRIP3, HK1, HLA-DMA, HLA-DMB, HLA-DOB, HLTF, HM13, HM13-IT1, HMCES, HMGA1, HMGB1, HMGB3P22, HMGCL,
HMGN1, HMGN3, HMGN4, HMGXB3, HMOX1, HMOX2, HNF1A, HNF4A, HNF4A-AS1, HNRNPA0, HNRNPAB, HNRNPF, HNRNPH1, HNRNPL, HNRNPLL, HNRNPU, HNRNPUL1, HOMER2, HOOK2, HOPX, HOXA11, HOXA11-AS, HOXA5, HOXA7, HOXB13,
HOXC10, HP1BP3, HPCAL1, HPF1, HPN, HPS5, HPS6, HRC, HRH3, HRK, HROB, HS1BP3, HS3ST2, HS3ST3B1, HSBP1, HSCB, HSD11B1L, HSD11B2, HSD17B1-AS1, HSD17B11, HSD17B12, HSD17B14, HSD17B4, HSD17B6, HSD17B7P2,
HSD17B8, HSD52, HSF2BP, HSPA1A, HSPA2, HSPA2-AS1, HSPA6, HSPA8, HSPA9, HSPB9, HSPBP1, HSPD1, HSPE1, HSPE1-MOB4, HSPG2, HSPH1, HTATIP2, HTD2, HTR1A, HTR5A, HTR7P1, HUS1, HYAL2, HYCC1, HYCC2,
IAH1, IARS1, IBA57, IBA57-DT, IBTK, ICAM3, ICE2, ID2, ID2-AS1, ID3, IDE, IDH3A, IDH3B, IDH3G, IDUA, IER2, IER3IP1, IER5, IFI27L1, IFT122, IFT20, IFT38, IFT52, IFT56, IFT57,
IFT88, IGF1R, IGF2BP2, IGF2BP3, IGF2R, IGFL4, IGHMBP2, IGKV6D-41, IGLV6-57, IGSF10, IGSF23, IK, IKBKB, IKBKB-DT, IKBKG, IKZF3, IKZF4, IKZF5, IL10RA, IL10RB, IL11RA, IL12A, IL17D, IL17RB, IL17RC,
IL17RD, IL18R1, IL1B, IL1R1, IL23A, IL40, IL5, IL6R, ILDR1, ILKAP, IMMT, IMP4, IMPA1, IMPACT, INAVA, ING1, ING4, ING5, INGX, INHBE, INIP, INO80B, INO80B-WBP1, INO80C, INO80E,
INPP4A, INPP4B, INPP5A, INPP5F, INPP5K, INSL6, INTS1, INTS10, INTS12, INTS14, INTS15, INTS3, INTS4, INTS5, INTS7, INVS, IP6K2, IPMK, IPO11, IPO13, IPO4, IPO5, IPO7, IPO8, IPO9,
IPO9-AS1, IPPK, IQANK1, IQCE, IQCH, IQGAP2, IQGAP3, IQSEC1, IQSEC3P3, IQUB, IRAK1, IRF2, IRF2-DT, IRF2BP1, IRF5, IRGQ, IRS2, ISCA1, ISG15, ISG20L2, ISLR2, ISM1, IST1, ISX, ISY1,
ISY1-RAB43, ITFG2, ITFG2-AS1, ITGA1, ITGA3, ITGA7, ITGA9, ITGAE, ITGB1, ITGB1-DT, ITGB3BP, ITGB5, ITM2C, ITPA, ITPR1, ITPR1-DT, ITPR3, ITPRID1, ITPRIPL2, IVL, IZUMO4, JADE1, JAGN1, JAK3, JMJD4,
JOSD1, JOSD2, JPX, JRK, JUNB, JUND, KALRN, KANK1, KANSL1L, KANSL3, KARS1, KAT2A, KAT5, KAT6A, KAT8, KATNA1, KATNAL1, KBTBD11-OT1, KBTBD2, KBTBD4, KBTBD6, KBTBD6-DT, KCMF1, KCNA1, KCNAB2,
KCNB1, KCNC1, KCNH1, KCNH6, KCNIP2, KCNIP2-AS1, KCNJ16, KCNK10, KCNK12, KCNK13, KCNMA1, KCNQ2, KCNQ4, KCNS2, KCNT1, KCTD10, KCTD13, KCTD15, KCTD16, KCTD18, KCTD21-AS1, KCTD3, KCTD5, KDELR1, KDF1,
KDM1A, KDM2A, KDM3A, KDM3B, KDM4A, KDM4B, KDM4C, KDM4D, KDM5A, KDM5B, KDM6B, KDM7A, KDM7A-DT, KHDC1, KHDC1-AS1, KHDC4, KHDRBS1, KHK, KHNYN, KIAA0232, KIAA0319, KIAA0513, KIAA0586, KIAA0825, KIAA1217,
KIAA1586, KIAA1671, KIAA1958, KIF12, KIF14, KIF16B, KIF18A, KIF20A, KIF22, KIF26B, KIF2A, KIF2C, KIF3B, KIF4A, KIF5C, KIF9, KIFAP3, KITLG, KIZ, KLB, KLC1, KLC4, KLF10, KLF11, KLF13,
KLF16, KLF2, KLF2-DT, KLF3, KLF6, KLHDC10, KLHDC2, KLHDC3, KLHDC8A, KLHL12, KLHL17, KLHL18, KLHL20, KLHL22, KLHL26, KLHL27, KLHL28, KLHL35, KLHL38, KLHL42, KLHL5, KLHL7, KLHL9, KLKB1, KLLN,
KLRG1, KMT2A, KMT2B, KMT2C, KMT2E, KMT5A, KMT5B, KNL1, KNSTRN, KNTC1, KPNA4, KPNB1, KPTN, KRABD3, KRAS, KRR1, KRT18, KRT2, KRT4, KRT7, KRT7-AS, KRT8, KRTAP3-1, KRTAP3-3, KRTAP9-6,
KRTCAP3, KRTDAP, KSR1, KTI12, KYAT1, KYNU, L3MBTL1, LACC1, LACTB, LACTB2, LACTB2-AS1, LACTBL1, LAD1, LAMB1, LAMB2, LAMP1, LAMTOR1, LAMTOR3, LAMTOR5, LAMTOR5-AS1, LANCL1, LAPTM4A, LARGE1, LARGE1-AS1, LARP1,
LARP1B, LARP4, LARP4B, LARP4B-DT, LAS1L, LAT2, LATS1, LATS2, LBHD1, LBHD2, LBX1, LCDR, LCE1E, LCMT1, LCMT1-AS1, LCP1, LCP2, LDHA, LEMD3, LENG8, LENG8-AS1, LEPR, LEPROT, LETM1, LETMD1,
LFNG, LGALS1, LGALS8, LGALS8-AS1, LGMN, LGR4, LHFPL4, LHPP, LHX3, LHX6, LIAT1, LIG3, LIG4, LIM2, LIMA1, LIMCH1, LIMD2, LIMK2, LIN28B, LIN28B-AS1, LIN54, LIN7B, LIN7C, LINC00161, LINC00216,
LINC00229, LINC00240, LINC00261, LINC00339, LINC00467, LINC00485, LINC00574, LINC00652, LINC00680, LINC00853, LINC00863, LINC00869, LINC00885, LINC00886, LINC00910, LINC00921, LINC00933, LINC00957, LINC01012, LINC01101, LINC01116, LINC01128, LINC01149, LINC01159, LINC01169,
LINC01270, LINC01276, LINC01278, LINC01285, LINC01291, LINC01293, LINC01356, LINC01409, LINC01426, LINC01431, LINC01482, LINC01484, LINC01547, LINC01549, LINC01558, LINC01586, LINC01623, LINC01635, LINC01654, LINC01730, LINC01767, LINC01770, LINC01775, LINC01843, LINC01909,
LINC01923, LINC01970, LINC01990, LINC02029, LINC02055, LINC02166, LINC02193, LINC02210, LINC02210-CRHR1, LINC02253, LINC02259, LINC02275, LINC02363, LINC02366, LINC02408, LINC02410, LINC02453, LINC02482, LINC02525, LINC02615, LINC02752, LINC02762, LINC02800, LINC02831, LINC02844,
LINC02872, LINC02889, LINC02944, LINC02965, LINC02980, LINC02985, LINC03009, LINC03011, LINC03052, LINC03100, LINC03143, LINC03146, LIPT1, LIPT2, LIX1L-AS1, LLGL2, LLPH, LLPH-DT, LMAN1L, LMAN2, LMBRD2, LMCD1, LMF1, LMF2, LMNA,
LMNTD2, LMTK2, LNCATV, LNCTAM34A, LNPK, LOC100130612, LOC100287290, LOC100288637, LOC100421622, LOC100505774, LOC100506474, LOC100507053, LOC100507250, LOC100996437, LOC100996660, LOC101927259, LOC101927687, LOC101928053, LOC101929408, LOC101929566, LOC101929609, LOC101929698, LOC102546299, LOC102723305, LOC102723413,
LOC102724023, LOC102724087, LOC102724159, LOC105369167, LOC105369728, LOC105370103, LOC105370777, LOC105371062, LOC105371430, LOC105372165, LOC105372295, LOC105372480, LOC105372703, LOC105372705, LOC105372710, LOC105372988, LOC105374308, LOC105375050, LOC105375992, LOC105377329, LOC107984643, LOC107984851, LOC107985020, LOC107986277, LOC124900246,
LOC124900275, LOC124900322, LOC124900339, LOC124900361, LOC124900372, LOC124900399, LOC124900430, LOC124900432, LOC124900563, LOC124901582, LOC124902280, LOC124902439, LOC124902629, LOC124902769, LOC124902860, LOC124903031, LOC124903629, LOC124903956, LOC124904151, LOC124904154, LOC124904411, LOC124904613, LOC124904642, LOC124904695, LOC124904769,
LOC124904890, LOC124904917, LOC124905119, LOC124905134, LOC124906194, LOC124906209, LOC124907890, LOC124909425, LOC127814295, LOC283683, LOC284788, LOC389199, LOC400622, LOC642474, LOC644169, LOC729732, LOC730098, LONP1, LONP2, LOX, LOXL4, LPAR1, LPAR6, LPCAT2, LPGAT1,
LPGAT1-AS1, LPIN2, LRCH3, LRFN2, LRIG1, LRP10, LRP11-AS1, LRP4, LRP4-AS1, LRP6, LRPAP1, LRPPRC, LRRC20, LRRC26, LRRC27, LRRC28, LRRC36, LRRC37A3, LRRC37A5P, LRRC37B, LRRC40, LRRC41, LRRC46, LRRC47, LRRC49,
LRRC51, LRRC59, LRRC61, LRRC63, LRRC71, LRRC75B, LRRC8A, LRRC8C, LRRC8D, LRRD1, LRRIQ3, LRRN2, LRSAM1, LRWD1, LSAMP, LSG1, LSM11, LSM5, LSP1P4, LSR, LTA4H, LTAP1, LTBP1, LTBP2, LTBP3,
LTBP4, LTBR, LTN1, LTO1, LTV1, LUC7L, LUC7L2, LUCAT1, LURAP1L-AS1, LUZP1, LYAR, LYNX1, LYPD5, LYPLA2, LYRM1, LYRM7, LYRM9, LYSET, LYSMD1, LYZ, LZIC, LZTFL1, LZTR1, M6PR, MAB21L3,
MACIR, MACROD2, MACROH2A1, MAD2L1BP, MAD2L2, MADCAM1, MAF1, MAFB, MAGEF1, MAGEH1, MAGI1-IT1, MAGI2-AS3, MAGIX, MAGOH, MAGOH-DT, MAGOHB, MAHAC, MAIP1, MAJIN, MAK, MALAT1, MALL, MAML3, MAN1A2, MAN2A2,
MAN2C1, MANBA, MANBAL, MANCR, MANEAL, MANF, MANSC1, MAP2, MAP2K1, MAP2K2, MAP2K3, MAP2K4, MAP2K5, MAP2K5-DT, MAP2K6, MAP3K11, MAP3K13, MAP3K7, MAP3K8, MAP4, MAP4K1, MAP4K4, MAPK1, MAPK11, MAPK13,
MAPK1IP1L, MAPK3, MAPK6, MAPK6-DT, MAPK8, MAPK8IP1, MAPK8IP2, MAPK8IP3, MAPK9, MAPKAP1, MAPKAPK3, MAPKAPK5, MAPKAPK5-AS1, MAPKBP1, MAPT, MARCHF10, MARCHF10-AS1, MARCHF4, MARCHF5, MARCHF6, MARCHF6-DT, MARCHF8, MARCOL, MARK2, MARK3,
MARK4, MARS1, MARS2, MARVELD1, MARVELD2, MAST1, MASTL, MAT1A, MAT2A, MATK, MATN1, MAVS, MAZ, MBD3, MBD3L1, MBD5, MBL1P, MBLAC1, MBTD1, MBTPS1, MBTPS2, MCAT, MCCC1, MCEE, MCF2L,
MCFD2, MCM3, MCM3AP, MCM4, MCM5, MCM7, MCM8, MCMBP, MCMDC2, MCOLN1, MCPH1, MCPH1-DT, MCRIP1, MCRIP2, MCRS1, MCTS2, MCU, MDFI, MDH2, MDM4, MDN1, MEAF6, MECR, MED1, MED10,
MED11, MED12L, MED13, MED15, MED15P9, MED17, MED18, MED21, MED22, MED23, MED24, MED26, MED27, MED30, MED4, MED6, MED8, MEF2A, MEIS1, MELTF-AS1, MEMO1, MERTK, MESP1, MEST, MET,
METAP1, METAP1D, METTL14, METTL14-DT, METTL15, METTL16, METTL17, METTL18, METTL25, METTL25B, METTL26, METTL27, METTL2A, METTL2B, METTL3, METTL6, MEX3C, MEX3D, MFAP3, MFF, MFF-DT, MFN1, MFSD1, MFSD11, MFSD2A,
MFSD6, MGAT1, MGAT4B, MGAT4C, MGAT5, MGAT5B, MGP, MGRN1, MHENCR, MIA3, MIATNB, MIB1, MICAL2, MICAL3, MICB, MICOS13, MICU2, MID1IP1, MIDEAS, MIDN, MIGA1, MIMS1, MINCR, MINDY2, MINDY2-DT,
MINDY3, MINDY4, MINPP1, MIPEP, MIPOL1, MIR100HG, MIR1224, MIR1245B, MIR1273C, MIR1302-3, MIR153-1, MIR1538, MIR17HG, MIR193BHG, MIR194-2HG, MIR203A, MIR300, MIR3165, MIR3180-4, MIR3188, MIR3190, MIR3195, MIR320A, MIR34AHG, MIR3613,
MIR3621, MIR375, MIR3913-1, MIR3921, MIR3928, MIR3936HG, MIR3976HG, MIR4256, MIR4300HG, MIR4303, MIR4421, MIR4422HG, MIR4437, MIR4453HG, MIR4455, MIR449C, MIR4500HG, MIR4512, MIR4513, MIR4519, MIR4522, MIR4525, MIR4536-1, MIR4638, MIR4664,
MIR4727, MIR4757, MIR4799, MIR5091, MIR5093, MIR5188, MIR548AW, MIR548H2, MIR549A, MIR5588, MIR5696, MIR5707, MIR5708, MIR615, MIR6781, MIR6853, MIR7-3, MIR7-3HG, MIR7155, MIR759, MIR762HG, MIR7973-1, MIR9-3HG, MIR924HG, MIS12,
MIS18A, MISFA, MISO1, MITD1, MIX23, MKKS, MKLN1, MKLN1-AS, MKNK1, MKRN2, MKS1, MLEC, MLH1, MLLT1, MLLT3, MLLT6, MLST8, MLX, MLXIPL, MLYCD, MMADHC, MMP17, MMP26, MMS19, MMUT,
MNAT1, MND1, MNT, MOB1B, MOB3A, MOB3B, MOB4, MOCOS, MOCS1, MOCS2-DT, MOCS3, MOGAT1, MOGAT2, MOGS, MON1B, MORC3, MORN1, MORN2, MOV10, MPDU1, MPDU1-AS1, MPHOSPH10, MPHOSPH10P1, MPHOSPH6, MPHOSPH9,
MPIG6B, MPLKIP, MPPED1, MPRIP, MPV17L, MPZL3, MRAS, MRE11, MRFAP1, MRFAP1L2, MRM2, MRM3, MRO, MROCKI, MRPL1, MRPL10, MRPL11, MRPL13, MRPL16, MRPL17, MRPL18, MRPL19, MRPL2, MRPL20, MRPL21,
MRPL24, MRPL27, MRPL28, MRPL3, MRPL30, MRPL34, MRPL35, MRPL38, MRPL39, MRPL4, MRPL40, MRPL43, MRPL44, MRPL45, MRPL46, MRPL47, MRPL48, MRPL50, MRPL51, MRPL52, MRPL53, MRPL57, MRPL58, MRPL9, MRPS11,
MRPS14, MRPS15, MRPS16, MRPS17, MRPS18A, MRPS18C, MRPS2, MRPS21, MRPS22, MRPS25, MRPS27, MRPS31, MRPS31P5, MRPS33, MRPS34, MRPS6, MRRF, MRTFB, MRTO4, MS4A12, MSANTD2, MSANTD2-AS1, MSANTD3, MSH6, MSL1,
MSL2, MSMP, MSRB2, MST1, MSTO1, MT1X, MTA1, MTA2, MTAP, MTBP, MTDH, MTERF1, MTERF3, MTERF4, MTF1, MTF2, MTFR2, MTG1, MTG2, MTHFD1L, MTHFD2, MTHFS, MTHFSD, MTIF2, MTLN,
MTM1, MTMR10, MTMR11, MTMR12, MTMR14, MTMR2, MTMR9, MTO1, MTOR, MTPN, MTREX, MTRF1, MTRF1L, MTRR, MTTP, MTX1, MTX2, MTX3, MUC12, MUC12-AS1, MUL1, MUS81, MVB12A, MX2, MXD1,
MXD4, MXI1, MXRA7, MYBBP1A, MYBL2, MYBPC1, MYCBP2, MYCN, MYG1, MYH11, MYL12-AS1, MYL12A, MYL12B, MYLIP, MYLK, MYNN, MYO15A, MYO19, MYO1B, MYO1C, MYO3B-AS1, MYO5A, MYO5C, MYO7A, MYO9B,
MYSM1, MZT2B, N4BP1, N4BP2L1, N4BP3, NAA20, NAA38, NAALADL2, NAB2, NABP1, NABP2, NACA4P, NACC1, NAE1, NAGK, NAGPA, NALF2, NAMPT, NAMPT-AS1, NANS, NAPEPLD, NAPG, NARS1, NAT10, NAT9,
NAV2-AS3, NAV3, NAXE, NBAS, NBDY, NBEAL1, NBPF11, NBPF15, NBPF25P, NBPF3, NBPF9, NBR2, NCAM2, NCAPD2, NCAPG, NCAPG2, NCAPH, NCAPH2, NCBP2, NCBP2AS2, NCBP3, NCCRP1, NCK1, NCK1-DT, NCOA2,
NCOA3, NCOA4, NCOA7, NCOR1, NCSTN, NDC1, NDEL1, NDFIP2, NDFIP2-AS1, NDOR1, NDRG2, NDST2, NDUFA10, NDUFA12, NDUFA13, NDUFA2, NDUFA5, NDUFAF1, NDUFAF5, NDUFAF6, NDUFAF8, NDUFB10, NDUFB3, NDUFB4, NDUFB5,
NDUFB6, NDUFB7, NDUFB8, NDUFB9, NDUFC1, NDUFC2, NDUFC2-KCTD14, NDUFS3, NDUFS4, NDUFS7, NEAT1, NECAB2, NECAB3, NECAP1, NECAP2, NECTIN1, NEDD4L, NEK1, NEK10, NEK11, NEK4, NEK5, NEK9, NELFA, NELFB,
NELFE, NEMF, NEMP1, NEMP2, NEMP2-DT, NES, NET1, NEU1, NEU3, NEURL2, NEURL3, NEUROD4, NFAT5, NFATC3, NFATC4, NFE2L2, NFIX, NFKB2, NFKBID, NFKBIL1, NFKBIZ, NFS1, NFX1, NFXL1, NFYB,
NFYC, NGDN, NGEF, NGRN, NHEJ1, NHERF1, NHLRC1, NHLRC3, NHP2, NHSL1, NICOL1, NID1, NIF3L1, NIFK, NINJ1, NINJ2-AS1, NIP7, NIPA1, NIPA2, NIPBL, NIPSNAP2, NISCH, NIT2, NKAIN4, NKAP,
NKAPD1, NKD2, NKIRAS1, NKX2-1, NKX3-1, NKX3-2, NLRC4, NLRP14, NLRX1, NMBR, NME1, NME1-NME2, NME4, NME7, NME9, NMNAT1, NMRAL1, NOA1, NOAZFP, NOBOX, NOC2L, NOC3L, NOC4L, NOCT, NODAL,
NOL10, NOL11, NOL12, NOL3, NOL4L, NOL6, NOL7, NOL8, NOL9, NOM1, NOMO1, NOMO2, NOMO3, NOP10, NOP14, NOP16, NOP2, NOP53, NOP9, NOPCHAP1, NORAD, NOS1AP, NOS3, NOSIP, NOTCH2P1,
NOTUM, NOX5, NOXA1, NOXO1, NPDC1, NPEPPS, NPEPPSP1, NPHP1, NPHP3, NPHP3-ACAD11, NPLOC4, NPPB, NPPC, NPR1, NPRL2, NPRL3, NPTX1, NQO1, NQO1-DT, NR1D1, NR1H2, NR1H3, NR2F2, NR3C1, NR4A1,
NR4A2, NRBP1, NREP, NRF1, NRIP3-DT, NRP1, NRSN2, NRXN1, NRXN2, NSA2, NSD3, NSFL1C, NSG2, NSL1, NSMCE1, NSMCE1-DT, NSMCE4A, NSMF, NSUN2, NSUN3, NSUN4, NSUN5, NSUN6, NT5C, NT5DC1,
NT5DC2, NT5DC3, NT5E, NT5M, NTAN1, NTHL1, NTN1, NTRK2, NUB1, NUBP1, NUBP2, NUBPL, NUCB1, NUDC, NUDCD2, NUDCD3, NUDT1, NUDT13, NUDT17, NUDT22, NUDT3, NUDT5, NUDT6, NUDT7, NUDT8,
NUF2, NUFIP1, NUMA1, NUP107, NUP133, NUP155, NUP188, NUP205, NUP214, NUP37, NUP42, NUP43, NUP54, NUP58, NUP85, NUP88, NUP93, NUP93-DT, NUS1, NUTF2, NUTM1, NUTM2A-AS1, NVL, NXF1, NXN,
NXPH1, NXPH3, NXT1, NYAP1, OAF, OAZ2, OAZ3, OCLN, ODAD1, ODAD3, ODAD4, ODAM, ODC1, OFD1, OGA, OGDHL, OGFOD2, OGFOD3, OGT, OLFM1, OLFML3, OMA1, ONECUT1, OOSP2, OPA1,
OPA3, OPLAH, OPN3, OPRM1, OPTN, ORAI3, ORC3, ORC4, ORMDL3, OS9, OSBP2, OSBPL10, OSBPL11, OSBPL5, OSBPL7, OSGEPL1, OSGEPL1-AS1, OSGIN1, OSMR, OST4, OSTC, OSTM1, OTOP2, OTOR, OTUB1
